# mild variant of maple syrup urine disease

Organism: Xenopus laevis
Source: Alliance of Genome Resources disease annotations
Evidence codes: IEA electronic annotation

A maple syrup urine disease characterized by increased plasma levels of branched-chain amino acids (BCAA) apparent at birth that has material basis in homozygous mutation in the PPM1K gene on chromosome 4q22.

Associated genes (2):
- ppm1k.S (protein phosphatase, Mg2+/Mn2+ dependent 1K S homeolog): implicated via orthology, IEA based on PPM1K (Hsa)
- ppm1k.L (protein phosphatase, Mg2+/Mn2+ dependent 1K L homeolog): implicated via orthology, IEA based on PPM1K (Hsa)

Identifier: DOID:0061205
Synonyms: maple syrup urine disease, mild variant; PPM1K-RELATED CONDITION
Parent terms: is a autosomal recessive disease; is a maple syrup urine disease
